Organism: Saccharomyces cerevisiae S288C
Source: Saccharomyces Genome Database phenotype annotations

Genes whose perturbation gives this phenotype (1):
- ADE12 (adenylosuccinate synthase): null, classical genetics, 3-fold decrease in the intracellular levels of CTP and UTP, and a 5-fold decrease in the levels of o PMID:40331943

Phenotype: chemical compound accumulation: decreased (nucleoside 5'-triphoshate)
Parent terms: is a chemical compound accumulation: decreased
